Disease: Nijmegen Breakage Syndrome-Like Disorder
Species: Rattus norvegicus
Database: Rat Genome Database disease ontology annotations
Identifier: DOID:9008829
Synonyms: microcephaly and spontaneous chromosome instability without immunodeficiency; NBSLD; NBS-LIKE DISORDER; RAD50 deficiency
Parent terms: is a microcephaly; is a Growth Disorders; is a DNA Repair-Deficiency Disorders
Evidence codes: ISO sequence orthology

Genes annotated directly (1):
- Rad50 (RAD50 double strand break repair protein): ISO from CTD; ISO from OMIM; ISO from ClinVar PMID:14684699
